# four-way junction DNA binding (GO:0000400)

Organism: Caenorhabditis elegans
Source: WormEnrichr library Coexpression Predicted GO Molecular Function 2018
Set type: genes predicted for the term from their co-expression with genes already linked to it

Genes (184):
aap-1, abi-1, aka-1, ani-2, apc-1, apc-17, app-1, aptf-3, ari-1.4, athp-2, atl-1, atx-3, C17G10.1, C27D9.1, cas-2, cdc-25.1, cdc-48.1, cdk-11.1, cec-10, ced-3, cep-1, cgh-1, chl-1, chs-1, cku-70,
clk-2, cpb-1, cpb-3, csr-1, cye-1, daz-1, dna-2, dog-1, drh-3, drp-1, dut-1, egg-4, egg-5, egl-45, ego-1, eif-2A, elpc-1, eri-1, erl-1, exo-1, F52B5.2, F52C6.3, F55A11.4, F56D2.2, fan-1,
fbf-1, fbf-2, gla-3, gld-1, gld-3, glh-2, glh-3, glp-1, gly-14, got-2.1, hda-6, him-1, him-18, him-3, him-6, hira-1, hop-1, hpr-17, ife-3, ima-1, ima-2, imb-3, inx-14, inx-22, ipla-3,
K12D12.5, kca-1, kin-18, klp-18, klp-19, lex-1, marc-3, mct-5, met-2, mex-1, mex-5, mre-11, mrp-4, mrp-7, msh-2, msh-5, msh-6, mut-7, natc-1, nfx-1, nish-1, nmy-2, npp-10, npp-14, npp-9,
ocrl-1, oma-2, orc-1, par-4, parg-1, parn-1, parp-1, pash-1, perm-1, pgap-1, pgs-1, plk-1, pms-2, pold-1, pole-1, polh-1, polq-1, ppw-1, prde-1, prg-1, psme-4, ptc-1, puf-3, puf-6, puf-7,
puf-8, qns-1, rad-50, rbg-3, rcor-1, rde-1, rga-3, rme-2, rnp-8, rpc-1, rpn-1, rpn-2, rrf-3, rskn-1, rtel-1, samp-1, sart-3, scc-1, sdha-2, sel-5, sep-1, sin-3, sinh-1, skih-2, smgl-2,
snpc-1.2, spd-2, sqv-1, srgp-1, such-1, T05H10.1, T12C9.7, T16G12.6, tat-3, tbc-2, tbcd-1, tbck-1, tdc-1, tim-1, uba-1, ufd-3, usp28, vha-7, vps-16, vps-35, vps-51, wago-1, wee-1.3, wrn-1, xpb-1,
xpc-1, xpf-1, Y54E10A.11, Y57A10A.31, ythc-2, zipt-7.1, ZK973.1, zyg-11, zyg-9
